# GO0051412 response to corticosterone stimulus

Organism: Homo sapiens
Source: miEAA, miRWalk GO mature

microRNAs (145):
- hsa-miR-92a-3p
- hsa-miR-520b-3p
- hsa-miR-1-3p
- hsa-miR-32-5p
- hsa-miR-106b-5p
- hsa-let-7c-5p
- hsa-miR-520a-3p
- hsa-miR-204-5p
- hsa-miR-28-3p
- hsa-miR-365a-3p
- hsa-miR-199a-3p
- hsa-miR-519e-3p
- hsa-miR-17-3p
- hsa-miR-1229-3p
- hsa-miR-425-5p
- hsa-miR-335-5p
- hsa-miR-222-3p
- hsa-miR-19a-3p
- hsa-miR-503-5p
- hsa-miR-199a-5p
- hsa-miR-744-5p
- hsa-let-7f-5p
- hsa-miR-24-2-5p
- hsa-let-7b
- hsa-miR-181d-5p
- hsa-miR-34c-5p
- hsa-miR-19b-3p
- hsa-miR-18a-5p
- hsa-miR-19b-1-5p
- hsa-miR-10b-5p
- hsa-miR-92b-3p
- hsa-miR-192-5p
- hsa-miR-302c-3p
- hsa-miR-302a-3p
- hsa-miR-1301-3p
- hsa-miR-345-5p
- hsa-let-7e-5p
- hsa-miR-181b-5p
- hsa-miR-148a-3p
- hsa-miR-654-3p
- hsa-miR-200c-3p
- hsa-miR-298
- hsa-miR-34a-5p
- hsa-miR-130b-3p
- hsa-miR-181c-5p
- hsa-let-7b-5p
- hsa-miR-630
- hsa-miR-146a-5p
- hsa-miR-143-3p
- hsa-miR-107
- hsa-miR-145-5p
- hsa-miR-20b-5p
- hsa-miR-17-5p
- hsa-miR-361-5p
- hsa-miR-1226-3p
- hsa-miR-363-3p
- hsa-miR-155-5p
- hsa-miR-519c-3p
- hsa-miR-550a-5p
- hsa-miR-106a-5p
- hsa-miR-200b-3p
- hsa-miR-99b-3p
- hsa-miR-98-5p
- hsa-miR-942-5p
- hsa-miR-299-5p
- hsa-miR-208b-3p
- hsa-miR-125a-5p
- hsa-miR-421
- hsa-miR-28-5p
- hsa-miR-372-3p
- hsa-miR-378a-5p
- hsa-let-7a-5p
- hsa-miR-342-5p
- hsa-miR-519d-3p
- hsa-miR-760
- hsa-miR-34b-3p
- hsa-miR-505-3p
- hsa-miR-93-5p
- hsa-miR-451a
- hsa-miR-22-3p
- hsa-miR-505-5p
- hsa-miR-193b-3p
- hsa-miR-766-3p
- hsa-miR-320a-3p
- hsa-miR-34b-5p
- hsa-miR-320c
- hsa-miR-663a
- hsa-miR-424-5p
- hsa-miR-132-3p
- hsa-miR-153-3p
- hsa-miR-196a-5p
- hsa-miR-338-3p
- hsa-miR-185-5p
- hsa-miR-296-3p
- hsa-miR-639
- hsa-miR-125b-5p
- hsa-miR-20a-5p
- hsa-miR-21-5p
- hsa-miR-520h
- hsa-miR-9-5p
- hsa-miR-181a-5p
- hsa-miR-186-5p
- hsa-miR-183-5p
- hsa-miR-657
- hsa-miR-124-3p
- hsa-miR-26a-5p
- hsa-miR-182-5p
- hsa-miR-708-5p
- hsa-miR-423-5p
- hsa-miR-151a-3p
- hsa-miR-29b-3p
- hsa-miR-149-5p
- hsa-miR-146b-5p
- hsa-miR-449a
- hsa-miR-375-3p
- hsa-miR-1260b
- hsa-miR-16-1-3p
- hsa-miR-26b-5p
- hsa-miR-23b-3p
- hsa-miR-615-3p
- hsa-miR-29a-3p
- hsa-miR-136-5p
- hsa-miR-519b-3p
- hsa-miR-296-5p
- hsa-miR-16-5p
- hsa-miR-103a-3p
- hsa-miR-196b-5p
- hsa-miR-429
- hsa-miR-15a-5p
- hsa-miR-374b-5p
- hsa-miR-572
- hsa-miR-15b-5p
- hsa-miR-519a-3p
- hsa-miR-18a-3p
- hsa-miR-224-5p
- hsa-miR-29c-3p
- hsa-miR-208a-3p
- hsa-miR-515-3p
- hsa-miR-590-3p
- hsa-miR-195-5p
- hsa-miR-215-5p
- hsa-miR-96-5p
- hsa-miR-7-5p
- hsa-miR-484
- hsa-miR-423-3p
